# positive regulation of CAMKK-AMPK signaling cascade

Organism: Rattus norvegicus
Source: Gene Ontology annotations
Aspect: biological process
Evidence codes: ISO sequence orthology; ISS sequence or structural similarity

Any process that activates or increases the frequency, rate or extent of CAMKK-AMPK signaling cascade.

Genes annotated directly (4):
- Sco1 (synthesis of cytochrome C oxidase 1): acts upstream of or within, ISO
- Trem2 (triggering receptor expressed on myeloid cells 2): involved in, ISO
- Htt (huntingtin): involved in, ISO
- Pcp4 (Purkinje cell protein 4): involved in, ISS; ISO

Identifier: GO:1905291
Synonyms: up regulation of CAMKK-AMPK signaling cascade; up-regulation of CAMKK-AMPK signaling cascade; upregulation of CAMKK-AMPK signaling cascade
Parent terms: is a positive regulation of calcium-mediated signaling; is a regulation of CAMKK-AMPK signaling cascade
Regulates: positively regulates CAMKK-AMPK signaling cascade
